# Cutis laxa

Organism: Homo sapiens
Source: Enrichr library Rare Diseases GeneRIF Gene Lists
Set type: genes associated with a disease
Resource: https://www.ncbi.nlm.nih.gov/gene/about-generif

Genes (27):
ALDH18A1, ALG8, ATP6AP2, ATP6V0A2, ATP6V1A, ATP6V1E1, ATP7A, DNMT3A, ECHS1, EFEMP2, ELN, FBLN5, GGCX, GORAB, GSN, LOXL1, LTBP4, MAPRE2, PTDSS1, PYCR1, RIN2, SLC25A24, TALDO1, TGFB1, TGFBR1,
TGFBR2, TUBB
